Organism: Homo sapiens
Source: Harmonizome dataset HMDB Metabolites of Enzymes
Set type: metabolite
Association: protein-metabolite associations by manual literature curation
Measurement: association by literature curation

Genes (34):
- APOA1 (apolipoprotein A1)
- APOA4 (apolipoprotein A4)
- APOA5 (apolipoprotein A5)
- APOB (apolipoprotein B)
- APOC3 (apolipoprotein C3)
- APOE (apolipoprotein E)
- CD36 (CD36 molecule (CD36 blood group))
- CEL (carboxyl ester lipase)
- CES1 (carboxylesterase 1)
- CETP (cholesteryl ester transfer protein)
- CPT1A (carnitine palmitoyltransferase 1A)
- CPT1B (carnitine palmitoyltransferase 1B)
- CPT2 (carnitine palmitoyltransferase 2)
- DGAT1 (diacylglycerol O-acyltransferase 1)
- DGAT2 (diacylglycerol O-acyltransferase 2)
- LIPA (lipase A, lysosomal acid type)
- LIPC (lipase C, hepatic type)
- LIPE (lipase E, hormone sensitive type)
- LIPF (lipase F, gastric type)
- LIPG (lipase G, endothelial type)
- LPL (lipoprotein lipase)
- MGLL (monoglyceride lipase)
- MOGAT1 (monoacylglycerol O-acyltransferase 1)
- MOGAT2 (monoacylglycerol O-acyltransferase 2)
- MOGAT3 (monoacylglycerol O-acyltransferase 3)
- MTTP (microsomal triglyceride transfer protein)
- P4HB (prolyl 4-hydroxylase subunit beta)
- PLB1 (phospholipase B1)
- PNLIP (pancreatic lipase)
- PNLIPRP1 (pancreatic lipase related protein 1)
- PNLIPRP2 (pancreatic lipase related protein 2 (gene/pseudogene))
- PNPLA3 (patatin like domain 3, 1-acylglycerol-3-phosphate O-acyltransferase)
- PNPLA4 (patatin like domain 4, phospholipase and triacylglycerol lipase)
- SLC27A1 (solute carrier family 27 member 1)

Set: TG(15:0/18:3(9Z,12Z,15Z)/24:1(15Z))
Link: http://www.hmdb.ca/metabolites/HMDB43640
